NKX6-1 (NK6 homeobox 1)
Homo sapiens, ChEA3 tissue library, skin

Content: genes co-expressed with the factor in samples of this tissue

Co-expressed genes (300):
C1QL4, FOXG1, MCIDAS, ATAD2, DHFR, AMH, B4GALNT1, SSRP1, NCAPD2, LMNB1, C1QL1, MCM4, NCAPH, RECQL4, DUXAP8, SIGLEC22P, FOXM1, RPA1, FEN1, MCM2, HOXB4, KPNB1, TACC3, TRIP13, KIF18B,
SMC1A, FKBP4, TROAP, SF3B3, CTD-2318O12.1, MYBL2, CSAG4, STIP1, RACGAP1, QRFPR, KIFC1, CHTF18, DHX9, DTL, SF3A1, TUBA1B, POLD1, TOP2A, NONO, POLA2, NRGN, TMPOP2, CDCA5, SMC4, PRPF19,
WBP11, NSD2, RP11-551L14.7, LMNB2, NUP153, CDC25A, TOPBP1, MDC1, PLK1, U2AF2, USP1, FANCI, NKX3-2, PKN3, MCM10, RAVER1, TMPO, CCDC116, CDC6, KHSRP, GTSE1, XPO6, CPSF7, SF3B2, CCT2,
KIF4A, CENPO, KHDRBS1, GANAB, DEK, SBK2, EXO1, ESPL1, KIF11, SPEM1, HNRNPUL1, GNG13, PRRC2A, TEAD4, NUP188, ASF1B, RBBP7, CCT5, NUCLEOLIN, TPX2, RCC1, DONSON, ANLN, TCF19, RP11-415I12.2,
UBA2, MTHFD1, CDKN2A, LYPD8, FANCG, SNRNP200, CBX1, MCM5, PTGES3, CDC45, NDC1, MAZ, POLE, HNRNPA1, SRSF1, CTB-60B18.6, ZNF705EP, SUPT16H, NETO2, CBX3P4, GATA4, RFC5, NCAPD3, LY6K, CTC-756D1.1,
CCT4, SPAG5, NEMP1, HSP90AA1, RUMY2, ZBTB12, UBE2S, TOMM40, CHERP, PAICS, NKX2-5, TCOF1, PARP1, CMTM1, DDX11, PCDHB8, DCLRE1B, HSPA8, HOXB2, CTPS1, DNMT1, TUBB, RRM2, GOLM1, RFC3,
MPP2, SRRT, HNRNPAB, FANCA, RRS1, PRPF8, RFWD3, RNF40, RP13-685P2.7, CCDC86, PA2G4, INCENP, PRPS1, CLK3P2, PRC1, EFTUD2, ZC3H18, CDK4, RPS2, PES1, CCNA2, TIMELESS, MCM7, ILF3, RXFP2,
PIP5K1A, NCAPG2, CSE1L, OR2L13, AC009336.19, HASPIN, OR2T8, NUDC, DNAJA1, HNRNPL, IPO9, MNX1, TMPRSS15, YBX1, MAGEA2B, OR2T33, E2F1, CEP55, POLA1, SETD1A, CDKN2C, RUMY4, CTB-60B18.17, PFAS, LIG1,
INPPL1, LA16C-60H5.7, PCDHB17P, ELAVL1, GMPS, ANP32A, CFL1, HNRNPA2B1, ERCC6L, SERBP1, IPO5, TONSL, RP11-496I2.5, ATXN2L, AATF, AK2, PTBP1, SF3B4, HNRNPM, RHOQP1, CH17-140K24.5, DPY19L1, ENO1, DEPDC1, RP11-56M3.1,
HDGF, HSPD1, PDXP, GDI1, PRPF4, ANP32B, DDX12P, HIRIP3, SMC2, POLD3, MEN1, EIF5A, PPM1G, TSSK5P, TUBA1C, NCAPG, PSME3, HOXB9, SF1, C1QBP, LL0XNC01-240C2.1, XRCC6, NSUN2, PPM1AP1, XPO1,
FOXD1, UAP1, MCM3, OR2W6P, ELAC2, SMIM45, CDC20, SHCBP1, PKM, GSC, ASXL1, ALDH1A2, CSAG1, CAMK2N2, SACK1D, DARS2, EDC4, EIF4G1, USP10, CALM3, HOXB6, CKAP5, RP4-740C4.5, HNRNPD, ATN1,
ORC1, PRKCSH, MAGEA2, NAA40, SF3A2, HNRNPU, EWSR1, CAD, NKRF, MCM6, FAM168A, PCBP2, TMEM201, QSOX2, DAGLA, RBMY2QP, YWHAQ, IPO8, PRKACA, RP11-761N21.2, WDR62, E2F6P4, TYMS, CIP2A, HCFC1
